Organism: Sus scrofa
Source: Gene Ontology annotations
Aspect: biological process
Evidence codes: IEA electronic annotation

Genes annotated directly (1):
- PKD1 (polycystin 1, transient receptor potential channel interacting): involved in, IEA

Further genes annotated to more specific terms (3):
- HES1 (hes family bHLH transcription factor 1)
- HEY2 (hes related family bHLH transcription factor with YRPW motif 2)
- TMED2 (transmembrane p24 trafficking protein 2)

GO term: placenta blood vessel development
The process whose specific outcome is the progression of a blood vessel of the placenta over time, from its formation to the mature structure.
Identifier: GO:0060674
Parent terms: is a blood vessel development; part of placenta development
Child terms with annotated genes: labyrinthine layer blood vessel development (3)
